YBX3 (Homo sapiens): relations recorded in curated interaction databases

YBX3 interacts with ABCB7 (BioGRID) [PMID 26344197]; ABCF1 (BioGRID) [PMID 22863883]; ABT1 (BioGRID) [PMID 33961781]; ACIN1 (BioGRID) [PMID 35831314]; ACTC1 (BioGRID) [PMID 30890647]; ACTN4 (BioGRID) [PMID 35831314]; ADARB1 (BioGRID) [PMID 33961781]; AGO1 (BioGRID) [PMID 33961781]; AGO2 (BioGRID) [PMID 25681748]; APOBEC3D (BioGRID) [PMID 33961781]; ARAF (IntAct/BioGRID) [PMID 25852190, 29777862]; ARIH2 (BioGRID) [PMID 31253590]; ARPC1B (BioGRID) [PMID 36380368]; ARRB2 (IntAct/BioGRID) [PMID 17620599]; ATF1 (BioGRID) [PMID 29884807]; ATP6V0D1 (BioGRID) [PMID 26344197]; ATR (IntAct/BioGRID) [PMID 25852190]; ATRX (BioGRID) [PMID 34162889]; AURKB (BioGRID) [PMID 31586073]; BAP1 (BioGRID) [PMID 35446349]; BHLHA15 (IntAct/BioGRID) [PMID 28514442, 33961781]; BIRC3 (BioGRID) [PMID 30948266]; BLK (IntAct/BioGRID) [PMID 25852190]; BMI1 (IntAct/BioGRID) [PMID 24457600, 34316702]; BRD4 (BioGRID) [PMID 31239290].
YBX3 interacts with BRD7 (BioGRID) [PMID 30940648]; BTRC (BioGRID) [PMID 36199071]; C1QBP (BioGRID) [PMID 22939629]; CALR (BioGRID) [PMID 35831314]; CAND1 (IntAct/BioGRID) [PMID 21145461]; CBX6 (BioGRID) [PMID 33961781]; CBX8 (IntAct/BioGRID) [PMID 21282530]; CCNF (BioGRID) [PMID 36114006]; CD9 (BioGRID) [PMID 35831314]; CDK2 (BioGRID) [PMID 25852190]; CDK4 (BioGRID) [PMID 10100871]; CDK5 (BioGRID) [PMID 10100871]; CDK9 (BioGRID) [PMID 26209609]; CELF1 (BioGRID) [PMID 29395067]; CENATAC (BioGRID) [PMID 26627737]; CEP135 (IntAct) [PMID 35709258]; CEP170 (IntAct) [PMID 35709258]; CEP250 (BioGRID) [PMID 23443559]; CEP63 (IntAct) [PMID 35709258]; CEP76 (BioGRID) [PMID 23443559]; CFTR (IntAct) [PMID 36012204]; CHCHD2 (BioGRID) [PMID 33961781]; CKAP5 (BioGRID) [PMID 35831314]; CMTR1 (BioGRID) [PMID 30320910]; CNBP (BioGRID) [PMID 33961781].
YBX3 interacts with COPS5 (IntAct/BioGRID) [PMID 21145461]; COX5A (BioGRID) [PMID 26344197]; CPEB1 (IntAct/BioGRID) [PMID 35140242]; CSNK2A2 (BioGRID) [PMID 35271311]; CSRP1 (BioGRID) [PMID 22863883]; CTCF (IntAct/BioGRID) [PMID 34591612, 35831314]; CUL1 (IntAct/BioGRID) [PMID 21145461]; CUL2 (IntAct/BioGRID) [PMID 21145461]; CUL3 (IntAct/BioGRID) [PMID 21145461, 35563538]; CUL4B (IntAct/BioGRID) [PMID 21145461, 28225217]; CUL5 (IntAct/BioGRID) [PMID 21145461]; CYLD (BioGRID) [PMID 27591049]; DCAF4 (BioGRID) [PMID 37689310]; DCUN1D1 (IntAct/BioGRID) [PMID 21145461]; DDRGK1 (BioGRID) [PMID 32807901]; DDX1 (BioGRID) [PMID 22863883]; DDX21 (BioGRID) [PMID 35271311]; DDX6 (IntAct) [PMID 26184334]; DHX9 (BioGRID) [PMID 22863883]; DOT1L (BioGRID) [PMID 20431927, 35850772]; DUX4 (BioGRID) [PMID 26816005]; DYRK1A (BioGRID) [PMID 30773093]; E4F1 (IntAct/BioGRID) [PMID 28514442, 33961781]; ECT2 (BioGRID) [PMID 31586073]; EFTUD2 (BioGRID) [PMID 28515276].
YBX3 interacts with EIF2B2 (BioGRID) [PMID 22863883]; EIF2B3 (BioGRID) [PMID 22863883]; EIF4A3 (IntAct/BioGRID) [PMID 23084401]; EIF5B (BioGRID) [PMID 22863883]; ELAVL1 (BioGRID) [PMID 19322201]; ELK4 (IntAct/BioGRID) [PMID 31980649]; ESR1 (IntAct/BioGRID) [PMID 21182205, 33731348]; ESR2 (BioGRID) [PMID 29509190]; EZH2 (BioGRID) [PMID 24457600]; FGF11 (BioGRID) [PMID 28027390]; FGFBP1 (BioGRID) [PMID 33961781]; FHIP2B (IntAct) [PMID 34882091]; FMR1 (IntAct) [PMID 32525608]; FUS (BioGRID) [PMID 29884807]; FZR1 (BioGRID) [PMID 33306668]; G3BP1 (BioGRID) [PMID 26777405]; GABARAP (IntAct) [PMID 20562859]; GABARAPL2 (IntAct) [PMID 20562859]; GIT1 (BioGRID) [PMID 31863900]; GNS (BioGRID) [PMID 35831314]; GRSF1 (BioGRID) [PMID 32877691]; GSK3B (IntAct/BioGRID) [PMID 16198352]; GSPT2 (BioGRID) [PMID 33961781]; H1-1 (BioGRID) [PMID 33961781]; H1-4 (BioGRID) [PMID 33961781].
YBX3 interacts with H1-5 (BioGRID) [PMID 33961781]; H1-7 (BioGRID) [PMID 33961781]; H2AC11 (BioGRID) [PMID 33961781]; H2AC13 (BioGRID) [PMID 33961781]; H2AC15 (BioGRID) [PMID 33961781]; H2AC16 (BioGRID) [PMID 33961781]; H2AC17 (BioGRID) [PMID 33961781]; H2AC20 (BioGRID) [PMID 33961781]; H2AC4 (BioGRID) [PMID 33961781]; H2AC8 (BioGRID) [PMID 33961781]; H2AX (IntAct/BioGRID) [PMID 28514442, 35831314]; H2BC14 (BioGRID) [PMID 35831314]; H3C1 (BioGRID) [PMID 26527279]; H3C10 (BioGRID) [PMID 26527279]; H3C11 (BioGRID) [PMID 26527279]; H3C12 (BioGRID) [PMID 26527279]; H3C2 (BioGRID) [PMID 26527279]; H3C3 (BioGRID) [PMID 26527279]; H3C4 (BioGRID) [PMID 26527279]; H3C6 (BioGRID) [PMID 26527279]; H3C7 (BioGRID) [PMID 26527279]; H3C8 (BioGRID) [PMID 26527279]; H4C1 (BioGRID) [PMID 35831314]; H4C11 (BioGRID) [PMID 35831314]; H4C12 (BioGRID) [PMID 35831314].
YBX3 interacts with H4C13 (BioGRID) [PMID 35831314]; H4C14 (BioGRID) [PMID 35831314]; H4C15 (BioGRID) [PMID 35831314]; H4C16 (BioGRID) [PMID 35831314]; H4C2 (BioGRID) [PMID 35831314]; H4C3 (BioGRID) [PMID 35831314]; H4C4 (BioGRID) [PMID 35831314]; H4C5 (BioGRID) [PMID 35831314]; H4C6 (BioGRID) [PMID 35831314]; H4C8 (BioGRID) [PMID 35831314]; H4C9 (BioGRID) [PMID 35831314]; HAUS1 (DIP) [PMID 19369198]; HAUS2 (DIP) [PMID 19369198]; HAUS3 (DIP) [PMID 19369198]; HAUS4 (DIP) [PMID 19369198]; HAUS5 (DIP) [PMID 19369198]; HAUS6 (IntAct/DIP/BioGRID) [PMID 19369198]; HAUS7 (DIP) [PMID 19369198]; HAUS8 (DIP) [PMID 19369198]; HDAC11 (IntAct/BioGRID) [PMID 23752268]; HEXIM1 (BioGRID) [PMID 29845934]; HNRNPA1 (BioGRID) [PMID 25324306]; HNRNPU (BioGRID) [PMID 22863883]; HNRNPUL2 (BioGRID) [PMID 35831314]; HOOK2 (IntAct) [PMID 34882091].
YBX3 interacts with HRAS (BioGRID) [PMID 30442762]; HSPA5 (BioGRID) [PMID 35831314]; HULC (BioGRID) [PMID 32572027]; ICAM1 (BioGRID) [PMID 23463506]; IFI16 (BioGRID) [PMID 31665637]; IFIT2 (IntAct/BioGRID) [PMID 21642987]; IFIT3 (IntAct/BioGRID) [PMID 21642987]; IGF2BP1 (IntAct) [PMID 19029303]; IGF2BP3 (BioGRID) [PMID 22863883]; IGSF8 (BioGRID) [PMID 23463506]; IL7R (BioGRID) [PMID 23151878]; ILF2 (BioGRID) [PMID 22863883]; INO80B (BioGRID) [PMID 28561026]; ITFG1 (BioGRID) [PMID 25437307]; JUN (IntAct) [PMID 25609649]; KIF14 (BioGRID) [PMID 31586073]; KIF20A (BioGRID) [PMID 31586073]; KIF23 (BioGRID) [PMID 31586073]; KRR1 (BioGRID) [PMID 33961781]; LARP7 (BioGRID) [PMID 26725010, 29845934, 33961781]; LIN28A (IntAct/BioGRID) [PMID 33961781, 34816099]; LINC00624 (BioGRID) [PMID 36252997]; LRRC59 (BioGRID) [PMID 32788342]; LUC7L3 (BioGRID) [PMID 35831314]; MACF1 (BioGRID) [PMID 22863883].
YBX3 interacts with MAGOH (IntAct/BioGRID) [PMID 23084401]; MAP1LC3B (IntAct) [PMID 20562859]; MAP3K14 (IntAct) [PMID 14743216]; MAP7 (BioGRID) [PMID 22863883]; MAPK1 (IntAct/BioGRID) [PMID 16198352]; MAPT (IntAct) [PMID 26269332]; MAST3 (IntAct/BioGRID) [PMID 25852190]; MAX (BIND) [PMID 12808131]; MECOM (BioGRID) [PMID 30462309]; MEN1 (BioGRID) [PMID 35850772]; MEPCE (BioGRID) [PMID 17643375, 29845934]; MEX3B (BioGRID) [PMID 29395067]; MIR1-1 (BioGRID) [PMID 28431233]; MIR1-2 (BioGRID) [PMID 28431233]; MIR106A (BioGRID) [PMID 28431233]; MIR106B (BioGRID) [PMID 28431233]; MIR107 (BioGRID) [PMID 28431233]; MIR10B (BioGRID) [PMID 28431233]; MIR122 (BioGRID) [PMID 28431233]; MIR128-1 (BioGRID) [PMID 28431233]; MIR128-2 (BioGRID) [PMID 28431233]; MIR138-1 (BioGRID) [PMID 28431233]; MIR138-2 (BioGRID) [PMID 28431233]; MIR140 (BioGRID) [PMID 28431233]; MIR141 (BioGRID) [PMID 28431233].
YBX3 interacts with MIR143 (BioGRID) [PMID 28431233]; MIR145 (BioGRID) [PMID 28431233]; MIR155 (BioGRID) [PMID 28431233]; MIR15A (BioGRID) [PMID 28431233]; MIR15B (BioGRID) [PMID 28431233]; MIR16-1 (BioGRID) [PMID 28431233]; MIR16-2 (BioGRID) [PMID 28431233]; MIR17 (BioGRID) [PMID 28431233]; MIR18A (BioGRID) [PMID 28431233]; MIR18B (BioGRID) [PMID 28431233]; MIR199A1 (BioGRID) [PMID 28431233]; MIR199A2 (BioGRID) [PMID 28431233]; MIR19A (BioGRID) [PMID 28431233]; MIR19B1 (BioGRID) [PMID 28431233]; MIR19B2 (BioGRID) [PMID 28431233]; MIR200A (BioGRID) [PMID 28431233]; MIR200B (BioGRID) [PMID 28431233]; MIR200C (BioGRID) [PMID 28431233]; MIR205 (BioGRID) [PMID 28431233]; MIR206 (BioGRID) [PMID 28431233]; MIR20A (BioGRID) [PMID 28431233]; MIR20B (BioGRID) [PMID 28431233]; MIR21 (BioGRID) [PMID 28431233]; MIR214 (BioGRID) [PMID 28431233]; MIR221 (BioGRID) [PMID 28431233].
YBX3 interacts with MIR222 (BioGRID) [PMID 28431233]; MIR25 (BioGRID) [PMID 28431233]; MIR29A (BioGRID) [PMID 28431233]; MIR29B1 (BioGRID) [PMID 28431233]; MIR29B2 (BioGRID) [PMID 28431233]; MIR29C (BioGRID) [PMID 28431233]; MIR31 (BioGRID) [PMID 28431233]; MIR34A (BioGRID) [PMID 28431233]; MIR34B (BioGRID) [PMID 28431233]; MIR34C (BioGRID) [PMID 28431233]; MIR363 (BioGRID) [PMID 28431233]; MIR429 (BioGRID) [PMID 28431233]; MIR451A (BioGRID) [PMID 28431233]; MIR7-2 (BioGRID) [PMID 28431233]; MIR7-3 (BioGRID) [PMID 28431233]; MIR9-1 (BioGRID) [PMID 28431233]; MIR9-2 (BioGRID) [PMID 28431233]; MIR9-3 (BioGRID) [PMID 28431233]; MIR92A1 (BioGRID) [PMID 28431233]; MIR92A2 (BioGRID) [PMID 28431233]; MIR93 (BioGRID) [PMID 28431233]; MIR98 (BioGRID) [PMID 28431233]; MIRLET7A1 (BioGRID) [PMID 28431233]; MIRLET7A2 (BioGRID) [PMID 28431233]; MIRLET7A3 (BioGRID) [PMID 28431233].
YBX3 interacts with MIRLET7B (BioGRID) [PMID 28431233]; MIRLET7C (BioGRID) [PMID 28431233]; MIRLET7D (BioGRID) [PMID 28431233]; MIRLET7E (BioGRID) [PMID 28431233]; MIRLET7F1 (BioGRID) [PMID 28431233]; MIRLET7F2 (BioGRID) [PMID 28431233]; MIRLET7G (BioGRID) [PMID 28431233]; MIRLET7I (BioGRID) [PMID 28431233]; MKI67 (IntAct/BioGRID) [PMID 26949251]; MKRN1 (BioGRID) [PMID 31640799]; MOSPD2 (IntAct) [PMID 29858488]; MRE11 (BioGRID) [PMID 22863883]; MRPL12 (BioGRID) [PMID 33961781]; MRPL2 (BioGRID) [PMID 33961781]; MRPL30 (BioGRID) [PMID 33961781]; MRPS17 (BioGRID) [PMID 33961781]; MRPS23 (BioGRID) [PMID 33961781]; MRPS25 (BioGRID) [PMID 33961781]; MRPS27 (BioGRID) [PMID 33961781]; MTDH (IntAct/BioGRID) [PMID 34591612]; MTREX (BioGRID) [PMID 26344197]; MYC (BIND/BioGRID) [PMID 12808131, 29467282, 35013218]; MYCN (BioGRID) [PMID 35013218]; NBEAL2 (IntAct) [PMID 29187380]; NCBP1 (IntAct) [PMID 32960270].
YBX3 interacts with NCBP2 (IntAct) [PMID 32960270]; NCBP3 (IntAct) [PMID 32960270]; NDUFA9 (BioGRID) [PMID 26344197]; NDUFB10 (BioGRID) [PMID 22939629]; NEDD1 (IntAct/BioGRID) [PMID 26496610]; NEDD8 (IntAct/BioGRID) [PMID 21145461]; NEIL1 (BioGRID) [PMID 33961781]; NEIL3 (BioGRID) [PMID 35031058]; NEK4 (IntAct/BioGRID) [PMID 25798074]; NELFB (BioGRID) [PMID 22863883]; NLRP3 (IntAct/BioGRID) [PMID 26496610]; NMT1 (BioGRID) [PMID 22863883]; NPM1 (BioGRID) [PMID 20431927, 35831314]; NPM3 (BioGRID) [PMID 33961781]; NUPR1 (BioGRID) [PMID 32780723]; OASL (IntAct/BioGRID) [PMID 30833792, 33961781]; ODF2 (IntAct) [PMID 35709258]; OGT (BioGRID) [PMID 32994395]; PABPC1 (BioGRID) [PMID 29395067]; PABPC5 (BioGRID) [PMID 33961781]; PAN2 (BioGRID) [PMID 23398456]; PARP1 (BioGRID) [PMID 35271311]; PAXIP1 (BioGRID) [PMID 22990118]; PELO (BioGRID) [PMID 26344197]; PHB1 (BioGRID) [PMID 27025967].
YBX3 interacts with PIH1D1 (BioGRID) [PMID 28515276]; PLEKHA4 (BioGRID) [PMID 31091453]; PPAN (IntAct/BioGRID) [PMID 28514442]; PPP1CA (IntAct/BioGRID) [PMID 25593058, 29669786]; PRC1 (BioGRID) [PMID 31586073]; PRKDC (BioGRID) [PMID 35831314]; PRKN (BioGRID) [PMID 24244333, 35256949]; PRKRA (BioGRID) [PMID 33961781]; PRMT1 (BioGRID) [PMID 34728620]; PRR3 (BioGRID) [PMID 33961781]; PRRC2A (BioGRID) [PMID 29395067]; PSPC1 (BioGRID) [PMID 35271311]; PTBP1 (BioGRID) [PMID 22863883]; PTCD3 (BioGRID) [PMID 35831314]; PURG (BioGRID) [PMID 33961781]; PXK (IntAct/BioGRID) [PMID 25852190]; RAB5A (IntAct/BioGRID) [PMID 31980649]; RACK1 (BioGRID) [PMID 35271311]; RAF1 (BioGRID) [PMID 36244648]; RALA (BIND) [PMID 15592429]; RARA (BioGRID) [PMID 20431927, 35831314]; RBBP4 (BioGRID) [PMID 35831314]; RBBP7 (BioGRID) [PMID 35831314]; RBM19 (BioGRID) [PMID 33961781]; RBM39 (BioGRID) [PMID 28302793, 35271311].
YBX3 interacts with RBM7 (DIP) [PMID 19369198]; RBMS2 (BioGRID) [PMID 33961781]; RC3H1 (BioGRID) [PMID 23663784, 26170170, 30209976]; RC3H2 (BioGRID) [PMID 23663784, 30209976]; RECQL4 (BioGRID) [PMID 29229926]; REEP5 (BioGRID) [PMID 35831314]; RFC4 (BioGRID) [PMID 22863883]; RIOK1 (BioGRID) [PMID 21081503]; RNF113A (BioGRID) [PMID 35819319]; RNF2 (BioGRID) [PMID 24457600]; RNF43 (BioGRID) [PMID 35676246]; RPL10 (BioGRID) [PMID 33961781]; RPL13 (BioGRID) [PMID 33961781]; RPL17 (BioGRID) [PMID 33961781]; RPL19 (BioGRID) [PMID 33961781]; RPL23A (BioGRID) [PMID 33961781, 35831314]; RPL26 (BioGRID) [PMID 33961781]; RPL31 (BioGRID) [PMID 33961781]; RPL35 (BioGRID) [PMID 33961781]; RPL6 (IntAct/BioGRID) [PMID 28514442]; RPL7A (BioGRID) [PMID 33961781]; RPLP0 (BioGRID) [PMID 33961781]; RPS10 (BioGRID) [PMID 33961781]; RPS16 (BioGRID) [PMID 33961781]; RPS19 (BioGRID) [PMID 33961781].
YBX3 interacts with RPS2 (BioGRID) [PMID 33961781]; RPS20 (BioGRID) [PMID 34079125]; RPS3 (IntAct/BioGRID) [PMID 26184334, 33961781]; RPS3A (BioGRID) [PMID 33961781]; RPS6 (BioGRID) [PMID 33961781]; RPSA2 (BioGRID) [PMID 33961781]; RRP1B (IntAct/BioGRID) [PMID 19710015]; RRS1 (IntAct/BioGRID) [PMID 28514442]; RSL1D1 (BioGRID) [PMID 33961781]; RTCB (BioGRID) [PMID 22863883]; RTRAF (BioGRID) [PMID 22863883]; SART3 (IntAct/BioGRID) [PMID 28514442, 33961781]; SLAIN2 (IntAct/BioGRID) [PMID 26496610]; SLC26A4-AS1 (BioGRID) [PMID 32939012]; SMARCB1 (IntAct) [PMID 30108113]; SMG7 (BioGRID) [PMID 29395067]; SNAI1 (BioGRID) [PMID 29331416]; SNRNP70 (BioGRID) [PMID 29802200, 33961781]; SNRPD3 (IntAct) [PMID 26184334]; SNW1 (IntAct) [PMID 20467437]; SRPK1 (IntAct/BioGRID) [PMID 25852190]; SRPK2 (BioGRID) [PMID 26167880]; SRPK3 (IntAct/BioGRID) [PMID 23602568]; SRRM1 (BioGRID) [PMID 16159877]; SRSF1 (BioGRID) [PMID 33961781].
YBX3 interacts with SRSF3 (BioGRID) [PMID 33961781]; SRSF5 (BioGRID) [PMID 33961781]; SRSF6 (BioGRID) [PMID 33961781]; SRSF7 (BioGRID) [PMID 33961781]; STAU1 (BioGRID) [PMID 36232890]; SURF6 (BioGRID) [PMID 33961781]; SUZ12 (BioGRID) [PMID 24457600]; SYMPK (BioGRID) [PMID 17158914]; TAF1 (BIND) [PMID 12808131]; TAF6 (BioGRID) [PMID 35831314]; TARDBP (BioGRID) [PMID 20020773]; THAP3 (BioGRID) [PMID 33961781]; THRAP3 (BioGRID) [PMID 35831314]; TJP1 (BioGRID) [PMID 16508013]; TMPO (BioGRID) [PMID 28902428]; TNIP2 (BioGRID) [PMID 27609421]; TP53 (BioGRID) [PMID 31152661]; TRIM14 (BioGRID) [PMID 29053956]; TRIM25 (IntAct/BioGRID) [PMID 22810585, 29117863]; TRIM29 (BioGRID) [PMID 26381412]; TRIM31 (BioGRID) [PMID 34650049]; TRIM50 (BioGRID) [PMID 28431233]; TRIM67 (BioGRID) [PMID 36215168]; U2AF2 (BioGRID) [PMID 35831314]; UBA5 (IntAct/BioGRID) [PMID 26496610].
YBX3 interacts with UBE2M (BioGRID) [PMID 28581483]; UBQLN1 (BioGRID) [PMID 33277362]; UFL1 (BioGRID) [PMID 32807901]; USP14 (BioGRID) [PMID 30425250]; USP7 (IntAct/BioGRID) [PMID 26496610]; UTP23 (BioGRID) [PMID 33961781]; VIRMA (BioGRID) [PMID 29507755]; WDR46 (BioGRID) [PMID 33961781]; WWP2 (BioGRID) [PMID 31048545]; XPC (IntAct) [PMID 34591642]; YBX1 (IntAct/BioGRID) [PMID 23986595, 25497084, 26184334, 33961781, 35271311]; YBX2 (BioGRID) [PMID 33961781]; YTHDF2 (BioGRID) [PMID 29395067]; ZBTB18 (IntAct) [PMID 35800763]; ZBTB2 (BioGRID) [PMID 33301849]; ZC3H18 (IntAct/BioGRID) [PMID 29298432]; ZC3HAV1 (IntAct/BioGRID) [PMID 28514442, 29395067, 33961781]; ZEB1 (BioGRID) [PMID 34462429]; ZNF346 (BioGRID) [PMID 33961781]; ZNF746 (BioGRID) [PMID 25315684]; ZRANB1 (BioGRID) [PMID 35944360].
YBX3 is in a complex with CALR (CORUM) [PMID 16522924]; H2AX (CORUM) [PMID 16522924]; H2BC14 (CORUM) [PMID 16522924]; H2BC26 (CORUM) [PMID 16522924]; H2BC3 (CORUM) [PMID 16522924]; H4C1 (CORUM) [PMID 16522924]; H4C11 (CORUM) [PMID 16522924]; H4C12 (CORUM) [PMID 16522924]; H4C13 (CORUM) [PMID 16522924]; H4C14 (CORUM) [PMID 16522924]; H4C15 (CORUM) [PMID 16522924]; H4C16 (CORUM) [PMID 16522924]; H4C2 (CORUM) [PMID 16522924]; H4C3 (CORUM) [PMID 16522924]; H4C4 (CORUM) [PMID 16522924]; H4C5 (CORUM) [PMID 16522924]; H4C6 (CORUM) [PMID 16522924]; H4C8 (CORUM) [PMID 16522924]; H4C9 (CORUM) [PMID 16522924]; HSPA5 (CORUM) [PMID 16522924]; NPM1 (CORUM) [PMID 16522924]; PTCD3 (CORUM) [PMID 16522924].